GO term: protein insertion into mitochondrial inner membrane from matrix
Species: Sus scrofa
Database: Gene Ontology annotations
Description: The process in which a protein is incorporated into the mitochondrial inner membrane from the matrix side. This includes membrane insertion of newly synthesized mitochondrially-encoded proteins, and insertion of nuclear-encoded proteins after their import into the mitochondrial matrix.
Identifier: GO:0032979
Synonyms: insertion of proteins into the mitochondrial membrane from the inner side; protein insertion into mitochondrial inner membrane from matrix side; protein insertion into mitochondrial membrane from inner side
Parent terms: is a inner mitochondrial membrane organization; is a protein insertion into mitochondrial membrane
Aspect: biological process
Evidence codes: IBA biological aspect of ancestor; IEA electronic annotation

Genes annotated directly (5):
- TMEM126A (transmembrane protein 126A): involved in, IEA
- BCS1L (BCS1 homolog, ubiquinol-cytochrome c reductase complex chaperone): involved in, IBA
- COX18 (cytochrome c oxidase assembly factor COX18): involved in, IBA
- OXA1L (OXA1L mitochondrial inner membrane protein): involved in, IBA; IEA
- MAIP1 (matrix AAA peptidase interacting protein 1): involved in, IBA
